Organism: Homo sapiens
Source: Harmonizome dataset Reactome Pathways 2024
Set type: pathway
Association: protein-pathway associations from curated pathways
Measurement: association by literature curation

Genes (7):
- ANK1 (ankyrin 1)
- CNTN2 (contactin 2)
- DLG1 (discs large MAGUK scaffold protein 1)
- DLG3 (discs large MAGUK scaffold protein 3)
- DLG4 (discs large MAGUK scaffold protein 4)
- NRCAM (neuronal cell adhesion molecule)
- NRP2 (neuropilin 2)

Gene set: NrCAM interactions
Link: https://reactome.org/PathwayBrowser/#/R-HSA-447038
